nuclear division
Danio rerio, Gene Ontology annotations

The division of a cell nucleus into two nuclei, with DNA and other nuclear contents distributed between the daughter nuclei.

Identifier: GO:0000280
Parent terms: is a organelle fission
Child terms with annotated genes: meiotic nuclear division (41); mitotic nuclear division (55)
Aspect: biological process
Evidence codes: IEA electronic annotation; IMP mutant phenotype

Genes annotated directly (1):
- sass6 (SAS-6 centriolar assembly protein): acts upstream of or within, IMP PMID:17950723

Genes annotated directly: involved in, IEA (4):
- waplb (WAPL cohesin release factor b)
- espl1 (extra spindle pole bodies like 1, separase)
- ttk (ttk protein kinase)
- wapla (WAPL cohesin release factor a)

Further genes annotated to more specific terms (92):
- abraxas1 (abraxas 1, BRCA1 A complex subunit)
- abraxas2 (abraxas 2, BRISC complex subunit)
- akap8l (A-kinase anchoring protein 8 like)
- arhgef10 (Rho guanine nucleotide exchange factor 10)
- atm (ATM serine/threonine kinase)
- aurkb (aurora kinase B)
- bag6l (BCL2 associated athanogene 6, like)
- banf1 (barrier to autointegration nuclear assembly factor 1)
- bccip (BRCA2 and CDKN1A interacting protein)
- bmb (brambleberry)
- ccdc61 (coiled-coil domain containing 61)
- cdca8 (cell division cycle associated 8)
- cenpi (centromere protein I)
- cenpx (centromere protein X)
- cep192 (centrosomal protein 192)
- chmp2a (charged multivesicular body protein 2A)
- chmp4ba (charged multivesicular body protein 4Ba)
- chmp7 (charged multivesicular body protein 7)
- clasp2 (cytoplasmic linker associated protein 2)
- e2f5 (E2F transcription factor 5)
- ewsr1a (EWS RNA binding protein 1a)
- firrm (fignl1 interacting regulator of recombination and mitosis)
- gb:ex154042 (expressed sequence EX154042)
- gcna (germ cell nuclear acidic peptidase)
- hormad1 (HORMA domain containing 1)
- kif11 (kinesin family member 11)
- kif23 (kinesin family member 23)
- klhdc8b (kelch domain containing 8B)
- kntc1 (kinetochore associated 1)
- m1ap (meiosis 1 associated protein)
- map9 (microtubule-associated protein 9)
- mei4 (meiosis-specific, MEI4 homolog (S. cerevisiae))
- meiob (meiosis specific with OB-fold)
- meioc (meiosis specific with coiled-coil domain)
- mlh1 (mutL homolog 1, colon cancer, nonpolyposis type 2 (E. coli))
- mnd1 (meiotic nuclear divisions 1 homolog (S. cerevisiae))
- msh5 (mutS homolog 5)
- mus81 (MUS81 structure-specific endonuclease subunit)
- mzt1 (mitotic spindle organizing protein 1)
- ncapd2 (non-SMC condensin I complex, subunit D2)
- ncapg (non-SMC condensin I complex, subunit G)
- ncapg2 (non-SMC condensin II complex, subunit G2)
- ncaph2 (non-SMC condensin II complex, subunit H2)
- ndc80 (NDC80 kinetochore complex component)
- ndel1a (nudE neurodevelopment protein 1-like 1a)
- ndel1b (nudE neurodevelopment protein 1-like 1b)
- nuf2 (UF2 component of NDC80 kinetochore complex)
- nusap1 (nucleolar and spindle associated protein 1)
- phf13 (PHD finger protein 13)
- ppp2r2d (protein phosphatase 2, regulatory subunit B, delta)
- prdm9 (PR domain containing 9)
- pttg1 (PTTG1 regulator of sister chromatid separation, securin)
- rad51d (RAD51 paralog D)
- rad54b (RAD54 homolog B)
- rad54l (RAD54 like)
- ran (RAN, member RAS oncogene family)
- reep3b (receptor accessory protein 3b)
- rmi1 (RMI1, RecQ mediated genome instability 1, homolog (S. cerevisiae))
- rnf212 (ring finger protein 212)
- seh1l (SEH1-like (S. cerevisiae))
- sgo2 (shugoshin 2)
- shoc1 (shortage in chiasmata 1)
- si:ch211-161h7.4 (si:ch211-161h7.4)
- si:ch211-199g17.9 (si:ch211-199g17.9)
- ska1 (spindle and kinetochore associated complex subunit 1)
- ska2 (spindle and kinetochore associated complex subunit 2)
- ska3 (spindle and kinetochore associated complex subunit 3)
- slx4 (SLX4 structure-specific endonuclease subunit homolog (S. cerevisiae))
- smc1b (structural maintenance of chromosomes 1B)
- smc2 (structural maintenance of chromosomes 2)
- smc4 (structural maintenance of chromosomes 4)
- spast (spastin)
- spata22 (spermatogenesis associated 22)
- spdl1 (spindle apparatus coiled-coil protein 1)
- spice1 (spindle and centriole associated protein 1)
- spire1a (spire-type actin nucleation factor 1a)
- spire2 (spire-type actin nucleation factor 2)
- sycp1 (synaptonemal complex protein 1)
- tdrd9 (tudor domain containing 9)
- terb2 (telomere repeat binding bouquet formation protein 2)
- tex14 (testis expressed 14, intercellular bridge forming factor)
- tex15 (testis expressed 15, meiosis and synapsis associated)
- tmpoa (thymopoietin a)
- top2a (DNA topoisomerase II alpha)
- top2b (DNA topoisomerase II beta)
- tpx2 (TPX2 microtubule nucleation factor)
- trip13 (thyroid hormone receptor interactor 13)
- ube2s (ubiquitin-conjugating enzyme E2S)
- usp16 (ubiquitin specific peptidase 16)
- wrap73 (WD repeat containing, antisense to TP73)
- znf207a (zinc finger protein 207, a)
- znf207b (zinc finger protein 207, b)
